Organism: Homo sapiens
Source: Enrichr library Rummagene transcription factors
Set type: gene sets mined from supplementary tables of open-access papers
Resource: https://rummagene.com/

Genes (14):
- JAK1 (Janus kinase 1)
- TST (thiosulfate sulfurtransferase)
- UBAP2L (ubiquitin associated protein 2 like)
- ATXN1 (ataxin 1)
- UBE2Q1 (ubiquitin conjugating enzyme E2 Q1)
- INTS8 (integrator complex subunit 8)
- MTRR (5-methyltetrahydrofolate-homocysteine methyltransferase reductase)
- GRINA (glutamate ionotropic receptor NMDA type subunit associated protein 1)
- TMED10 (transmembrane p24 trafficking protein 10)
- PDLIM7 (PDZ and LIM domain 7)
- DIPK1A (divergent protein kinase domain 1A)
- ZMAT5 (zinc finger matrin-type 5)
- RNASEH2B (ribonuclease H2 subunit B)
- CLEC16A (C-type lectin domain containing 16A)

Gene list: PMC9175345-13059 2022 2694 MOESM1 ESM.xlsx-Supplementary Table 30-Table S30 CD4 T Prioritized Genes Ranked In The Opposite Extreme 10 Of Gene Expression Changes In KD And OE Cell Lines AR
Study: PMC9175345
